Gene list: MP_ABNORMAL_CHOROID_PIGMENTATION
Species: Mus musculus
Database: MSigDB 2026.2.Mm, Mammalian Phenotype Ontology
Description: anomalous coloring of the thin, highly vascularized membrane covering most of the posterior of the eye between the retina and the sclera
Exact source: MP:0005100

Members (14):
- Bloc1s4 (biogenesis of lysosomal organelles complex-1, subunit 4, cappuccino)
- Dtnbp1 (dystrobrevin binding protein 1)
- Ece1 (endothelin converting enzyme 1)
- Ednrb (endothelin receptor type B)
- Hps1 (HPS1, biogenesis of lysosomal organelles complex 3 subunit 1)
- Hps3 (HPS3, biogenesis of lysosomal organelles complex 2 subunit 1)
- Hps4 (HPS4, biogenesis of lysosomal organelles complex 3 subunit 2)
- Hps5 (HPS5, biogenesis of lysosomal organelles complex 2 subunit 2)
- Kxd1 (KxDL motif containing 1)
- Lyst (lysosomal trafficking regulator)
- Mitf (melanogenesis associated transcription factor)
- Pmel (premelanosome protein)
- Slc38a8 (solute carrier family 38, member 8)
- Vps33a (VPS33A CORVET/HOPS core subunit)
